Organism: Aspergillus nidulans FGSC A4
Source: Gene Ontology annotations
Aspect: cellular component
Evidence codes: IBA biological aspect of ancestor; IEA electronic annotation; ISS sequence or structural similarity

Genes annotated directly (3):
- yop1 (protein yop1): located in, IEA; ISS
- atg9: located in, IEA; ISS
- ANIA_08806 (putative ceramide glucosyltransferase): located in, IEA; ISS

Genes annotated directly: located in, IEA (53):
- ANIA_00861 (autophagy-related protein 27)
- ANIA_01335 (WD40 repeat domain-containing protein)
- ANIA_07462
- ANIA_03841 (putative phosphoinositide phosphatase (Sac1))
- ANIA_00706 (protein usoA)
- ANIA_05868 (sterol homeostasis protein ARV1)
- ANIA_11127 (uncharacterized protein)
- ANIA_06857 (alpha-mannosyltransferase)
- ANIA_05127 (SNARE domain- containing protein)
- ANIA_06216 (Mn(2+) transporter ATX2)
- ANIA_04209 (putative nucleotide-sugar transporter)
- ANIA_05972 (coatomer subunit beta')
- ANIA_04502 (short coiled-coil protein)
- ANIA_05414 (uncharacterized protein)
- akr1 (putative aldehyde reductase (AKR1))
- sar1 (Arf family GTPase sarA)
- ANIA_01082 (guanosine diphosphatase)
- ANIA_04395 (ANP1/MMN9/VAN1 family protein)
- ANIA_10594 (sorting nexin-3)
- ANIA_07672 (mannosyltransferase complex subunit MNN9)
- ANIA_08226 (protein podB)
- ANIA_06596 (uncharacterized protein)
- ANIA_00665 (protein aneA)
- ANIA_01973 (v-SNARE protein VTI1)
- ANIA_06033 (ADP-ribosylation factor GTPase-activating protein)
- erv25
- ANIA_00922 (coatomer subunit delta)
- ANIA_00762 (CCAAT displacement transcription factor COY1)
- sec24
- ANIA_04017 (Yip1 family protein)
- ANIA_01177 (coatomer subunit beta)
- sec23 (GTPase-activating protein SEC23)
- ANIA_00367 (uncharacterized protein)
- ANIA_01352 (protein kish)
- dop1
- ANIA_06128 (uncharacterized protein)
- cog6
- ANIA_01297
- ANIA_10265 (ANP1/MMN9/VAN1 family protein)
- ANIA_08171 (uncharacterized protein)
- ANIA_03080 (Sec23/Sec24 family protein)
- ANIA_04716 (glycosyltransferase family 32 protein)
- tlgB (syntaxin-like protein tlgB)
- ANIA_05705 (GOLPH3/VPS74 family protein)
- ANIA_10508 (SNARE domain- containing protein)
- ANIA_06614 (aminophospholipid-translocating P4-type ATPase NEO1)
- ANIA_06080 (coatomer subunit zeta)
- ANIA_03026 (coatomer subunit alpha)
- ANIA_10878 (transporter YIP1)
- ANIA_05926 (Yip1 domain protein)
- ANIA_04095 (putative vacuolar sorting receptor (Mrl1))
- PSD2
- ANIA_04886

Genes annotated directly: is active in, IBA (23):
ANIA_10033, ANIA_07562, ANIA_06709, ANIA_06307, ANIA_02222, ANIA_06289, ANIA_03439, ANIA_04235, ANIA_04767, ANIA_10041, ANIA_03438, ANIA_07302, ANIA_03948, glfB, ANIA_06120, ANIA_04287, ANIA_10984, ANIA_05915, kexB, ANIA_09526, hut1, ANIA_01969, ANIA_07601

Genes annotated directly: is active in, IBA | located in, IEA (16):
- ANIA_02738 (retrograde cargo receptor ERV46)
- ANIA_07679 (endoplasmic reticulum-Golgi intermediate compartment family protein)
- pmr1 (Ca(2+)/Mn(2+)-transporting P-type ATPase PMR1)
- gmt1
- gmt2
- ANIA_01229 (putative vesicle transport v-SNARE protein Gos1)
- ANIA_04547 (coatomer subunit gamma)
- ANIA_03576 (DUF846 domain-containing protein)
- ANIA_10676 (putative UDP-galactose transporter)
- ANIA_10604 (uncharacterized protein)
- ANIA_06628 (protein transporter YIF1)
- ANIA_05788 (uncharacterized protein)
- ANIA_10313 (Got1 family protein)
- ANIA_06531 (protein vps45)
- tvp38
- sly1 (syntaxin-binding protein)

Further genes annotated to more specific terms (4):
- ANIA_08986 (uncharacterized protein)
- ANIA_01620 (glycosyltransferase family 32 protein)
- ANIA_02626 (glycosyltransferase family 32 protein)
- ANIA_07534 (glycosyltransferase family 32 protein)

GO term: Golgi membrane
The lipid bilayer surrounding any of the compartments of the Golgi apparatus.
Identifier: GO:0000139
Synonyms: Golgi apparatus membrane
Parent terms: is a bounding membrane of organelle; part of Golgi apparatus
Child terms with annotated genes: mannan polymerase complex (10)
